# congenital nongoitrous hypothyroidism 7

Organism: Rattus norvegicus
Source: Rat Genome Database disease ontology annotations
Evidence codes: ISO sequence orthology

A congenital hypothyroidism characterized by normal-to-low T4 and normal-to-high thyrotropin levels, with reduced or absent pituitary responsiveness to thyrotropin-releasing hormone that has material basis in homozygous or compound heterozygous mutation in the TRHR gene on chromosome 8q23.1.

Genes annotated directly (1):
- Trhr (thyrotropin releasing hormone receptor): ISO from OMIM; ISO from ClinVar PMID:19213692

Identifier: DOID:0111836
Synonyms: central hypothyroidism due to TRH receptor deficiency; CHNG7; generalized thyrotropin-releasing hormone resistance; resistance to thyrotropin-releasing hormone syndrome; TRH resistance syndrome; TRHR-RELATED CONDITION
Parent terms: is a autosomal recessive disease; is a Congenital Nongoitrous Hypothyroidism
